Organism: Mus musculus
Source: RegNetwork

Targets (12):
- Ash2l (ASH2 like histone lysine methyltransferase complex subunit)
- Crebbp (CREB binding protein)
- Esrrb (estrogen related receptor, beta)
- Mafk (Maf bZIP transcription factor K)
- Men1 (multiple endocrine neoplasia 1)
- Nfe2 (nuclear factor, erythroid derived 2)
- Plod1 (procollagen-lysine, 2-oxoglutarate 5-dioxygenase 1)
- Plod2 (procollagen lysine, 2-oxoglutarate 5-dioxygenase 2)
- Plod3 (procollagen-lysine, 2-oxoglutarate 5-dioxygenase 3)
- Rbbp5 (retinoblastoma binding protein 5, histone lysine methyltransferase complex subunit)
- Rnf2 (ring finger protein 2)
- Wdr5 (WD repeat domain 5)

Regulator: Mll2
